Organism: Homo sapiens
Source: Probes & Drugs

Targets (4):
- PI4K2A (phosphatidylinositol 4-kinase type 2 alpha): biochemical pActivity 4.7
- PI4K2B (phosphatidylinositol 4-kinase type 2 beta): biochemical pActivity 4.7
- PI4KA (phosphatidylinositol 4-kinase alpha): biochemical pActivity 4.7
- PI4KB (phosphatidylinositol 4-kinase beta): biochemical pActivity 4.7

Compound: SKF-97510
